# Artesunate

Organism: Homo sapiens
Source: DSigDB
Evidence: text mining of abstracts

Genes named with it (11):
- BCL2 (BCL2 apoptosis regulator): PMID 21822380, 21637790, 21462379, 24826061, 23869695, 23611999
- CASP3 (caspase 3): PMID 24083713, 21822380, 20888245, 23979886, 21462379, 22560712
- CDT1 (chromatin licensing and DNA replication factor 1): PMID 23318648, 21554069, 20657645, 22022487, 24284282, 23939897
- DHFR (dihydrofolate reductase): PMID 22709478, 24406851, 20363804, 24261139, 20439956, 21422213
- HBB (hemoglobin subunit beta): PMID 21596024, 22252800, 20717981, 24370269, 24376273, 23873616
- HSD17B1 (hydroxysteroid 17-beta dehydrogenase 1): PMID 21315772, 22899802, 22083475, 22312574, 24602791
- LDHA (lactate dehydrogenase A): PMID 24145549, 23126583, 21985233, 22927801, 22453057, 24014948
- POTEM (POTE ankyrin domain family member M): PMID 24406851, 21226795, 20497536, 24517279, 21715732, 22764291
- SCD (stearoyl-CoA desaturase): PMID 22354307, 20566762, 20566762, 24304352, 24304352, 24304352
- TNF (tumor necrosis factor): PMID 20428086, 22110737, 22689817, 22574604, 22574604, 24180288
- UBL4A (ubiquitin like 4A): PMID 22252800, 24301325, 20194698, 20194698, 22940027, 22940027
